# bodies

Organism: Homo sapiens
Source: Harmonizome dataset Phosphosite Textmining Biological Term Annotations
Set type: biological term
Association: protein-biological term associations by occurrence of biological term in abstracts of publications describing phosphosite on protein
Measurement: association by text-mining

Genes (82):
AGO2, ANXA2, APP, AQP2, ARPP21, ATM, BLM, CABS1, CARHSP1, CDK1, CHEK1, CHEK2, CHUK, CLDN5, COIL, CRYAB, DCP1A, DES, EDC3, EGFR, EIF2S1, EIF4E, EIF4ENIF1, FOXL2, GRIA1,
GSK3B, H2AX, H3C1, HGS, HMGA1, HSF1, IKBKB, IL6ST, KAT6A, KRT18, KRT8, LIFR, LRRK1, LRRK2, MAP1B, MAPK1, MAPK14, MAPK3, MAPT, MARCKS, MEX3B, MTOR, MYC, MYO5A, NEFH,
NFE2L1, NFKBIA, NGFR, NME1, NPAT, NPHP1, NR2C1, PAM, PML, PPP2CA, PRKCG, PRKN, PTK2, PTK6, RASGRF2, RELA, RPS6KB1, RPTOR, SATB1, SIK2, SNCA, SNCAIP, SNRNP70, SQSTM1, SSB,
STAT3, STATH, TARDBP, TH, TP53, TRIM32, USP8
